Organism: Homo sapiens
Source: ChEA3 tissue library, hematopoietic
Content: genes co-expressed with the factor in samples of this tissue

Co-expressed genes (300):
RGMB, RND3, KCNMA1, SLIT2, CCN1, VEGFC, STC1, MMP3, HOXC10, IGFBP6, MRGPRF, TFPI2, FST, SERPINE2, MXRA8, LOXL1, FN1, CAVIN3, COL16A1, AMOTL2, NT5E, ANGPTL2, AC008522.1, IRX2-DT, HTRA1,
ITGB5, CA12, FSTL1, TPBG, SLC1A1, FBN1, WNT5A, EFEMP2, DCBLD2, LTBP2, GAS6, PDLIM4, CLMP, GNG12, COPZ2, PCOLCE, DKK3, CAV1, MMP2, LPAR1, NIBAN2, NTM, COL1A2, LRRC15, SIX2,
LAMC1, LURAP1L, MEDAG, TNC, FAP, ERRFI1, STC2, FZD8, FIBIN, TPM2, RCN3, TRNP1, FOXD1, COL6A3, VASN, MMP14, COL6A1, ADAMTS1, IL6, FKBP10, LOX, FCGR2A, SERPINE1, EXT1, TNFRSF12A,
SPARC, DCN, PRRX1, COL1A1, CLDN11, PRRX2, DDR2, RP11-93H12.3, HRCT1, CHPF, SNX7, GPC1, WLS, CSF3, COL6A2, OSMR, ADAMTS5, MMP1, AHNAK2, TIMP2, WNT5B, KRTAP1-5, IRS1, THBS2, ISLR,
NNMT, MYOF, RPS6KA2, TMEM158, PDGFRB, CD151, EVA1A, ZCCHC24, IFNWP19, PPP1R3C, RP11-235P11.1, ARMCX2, MRC2, GLI3, SEPTIN10, MYO1B, B3GNT9, FJX1, GPR39, PPIC, TBX15, TGFBI, PTX3, OLFML3, SYDE1,
THY1, PCDH18, SPOCK1, CAVIN1, KIRREL1, EFEMP1, IGFBP3, CEP170B, FNDC4, TMEM171, DPYSL3, EPAS1, SH3PXD2B, PRSS23, GLIS2, CD248, LRP1, KRT34, SCARA3, ITGA11, FOXC2, MYL9, MFGE8, ANTXR1, CCDC80,
QSOX1, LUM, PCBP4, PHLDA1, ITGA3, CKAP4, TSHZ3, SPSB1, COL5A2, COL7A1, ITGBL1, ANXA2, FHOD3, NQO1, CALD1, PSG4, RPEP1, ADAMTS12, PAMR1, BDNF, CEMIP, IGFBP7, ADIRF, BDKRB2, COL3A1,
STX1A, SNPH, SULF1, TSPAN4, TBX18, SERPINH1, TMEM47, CLIC4, CTHRC1, SBSN, SOX9, ADAMTS6, CDC42EP5, CDH11, C11orf87, ANPEP, COL13A1, C1R, COL5A1, PCDHGA4, ITGB1, LOXL2, EN1, PARVA, TUBB3,
HOXD8, PLXNA1, TIMP1, KDELR2, TEAD1, SGCD, GPX8, SIAE, ARSJ, CCN2, BOK, RAB23, NDST1, PLOD1, ADAM12, ABLIM3, KRTAP1-1, ITPR3, SSC5D, CRYAB, FLG, SIX1, PCDHGA2, PEA15, CNOT12,
VEGFA, HSPB2-C11orf52, TRAM2, NBL1, BASP1, LAMA4, GALNT5, GLIS1, ABI3BP, P3H3, GREM1, CCN4, HSPA12A, POSTN, INHBA, SEMA3F, LAMB2, PAPPA, IQCJ-SCHIP1, PLPP3, IL1R1, NTN4, SERINC2, SPEG, LAMB1,
NFE2L1, FBXL7, SHC1, CYB5R3, CRLF1, LTBP1, EGFR, MFAP5, COL12A1, EMILIN1, PPP4R4, BGN, HEG1, WWTR1, TERT, HELZ2, KPRP, FAM20C, PCDHGA12, SCARF2, CERCAM, HSPB8, PERP, LRP10, CTB-60B18.15,
RAB11FIP5, TNS2, FZD2, FGF14, RAPH1, KITLG, FOXE1, LYPD1, ADM, LIMS2, ADAM9, GUCY1A2, PLAU, FGF7, PLEC, CHSY3, PFN2, CBARP, CRIM1, HSPB7, XG, PERM1, EPB41L1, DNER, TMEM54

Transcription factor: TWIST2 (twist family bHLH transcription factor 2)
